# Dezocine Action Pathway

Organism: Mus musculus
Source: PathWhiz, Enrichment Map gene sets
Note: members projected from human orthologs

Genes (25):
Atp1b3 Kcnd2 Chrnb2 Atp1a3 Pcsk2 Scn1b Scn10a Adra1a Slc6a3 Drd1 Slc6a4 Atp1b1 Atp1a1 Chrna4 Grin2a Atp1a2 Cacna2d2 Pomc Grin1 Atp1b2 Slc6a2 Cacnb1 Htr1a Oprm1 Cacna1a

Identifier: PW000653
